Organism: Mus musculus
Source: miEAA, miRWalk GO mature

microRNAs (4):
mmu-miR-122-5p mmu-miR-190a-5p mmu-miR-30a-5p mmu-miR-503-5p

microRNA set: GO0042541 hemoglobin biosynthetic process
